Compound: cAMP
Species: Homo sapiens
Database: DSigDB
Evidence: PubChem bioassay activity

Targets (3):
- EHMT2 (euchromatic histone lysine methyltransferase 2): Potency 2.8184 uM
- DRD1 (dopamine receptor D1): Potency 0.3663 uM
- PTGER2 (prostaglandin E receptor 2)
